Organism: Homo sapiens
Source: Enrichr library Rare Diseases AutoRIF ARCHS4 Predictions
Set type: genes associated with a disease
Resource: https://amp.pharm.mssm.edu/geneshot/

Genes (200):
FN1, ALDH1L2, PCOLCE, EFEMP2, GREM1, TNS3, CLIC4, EVC, CD248, CCN1, HEG1, MXRA7, ZNF469, JCAD, TPM4, ADAMTS12, PALM2AKAP2, CYTH3, EPAS1, ABL1, ITGB1, PODN, SSC5D, C1R, TRAM2,
MXRA5, CCN2, THBS2, CSRP1, RPS6KA2, IGFBP3, FKBP10, NEK7, TEAD1, ISLR, CRIM1, IGFBP7, TBC1D2B, PRRX1, CALU, LTBP1, PRRX2, FLNA, PDLIM7, LAMB2, PLOD1, COL16A1, CLMP, ITGBL1, FAM114A1,
LAMC1, COL1A2, AEBP1, CREB3L1, GNA11, NBL1, PDGFRB, FERMT2, B3GNT9, LASP1, NID2, MXRA8, AFAP1, COL5A1, MFAP4, RECK, MMP2, MARVELD1, PXDN, GNG12, CHPF2, FBLN5, EHD2, LGALS1, ITGB5,
CTIF, LMNA, MMP14, LOXL1, LTBP2, SMTN, ADAMTS2, NTN4, MRGPRF, LAMA2, PTK7, CDC42BPB, FBN1, ACTN1, VASN, IRAG1, CEMIP, LIMA1, CYBRD1, COL3A1, POSTN, CD81, SH3PXD2A, CYB5R3, CDH11,
COPZ2, SYDE1, DAB2, HTRA1, NNMT, GAS6, LRP1, NDST1, RCN3, ADAM33, TMEM119, ANGPTL2, ATP2B4, COL1A1, NIBAN2, LIMS2, BMP1, MYOF, EXT1, LAMA4, SLC12A4, C1S, MFGE8, NID1, COL6A1,
THBS1, FBLN1, CCDC80, CNOT12, SORBS3, TIMP2, EMILIN1, KANK2, COL12A1, MFAP5, MRC2, CD151, PALLD, HDLBP, SCARF2, LOX, TPM2, IGFBP6, PXDC1, ZCCHC24, COL4A2, LOXL2, FSTL1, FRMD6, LAMB1,
ADAMTSL1, CALD1, ITGA11, SEC61A1, TAGLN, DDR2, H6PD, SEC24D, SLIT3, ELN, CAVIN1, RRAS, CTHRC1, SVEP1, COL6A2, DCN, COL5A2, OSMR, MYL9, KIRREL1, RAB11FIP5, TNS2, LMO7, IGFBP4, COL14A1,
ADGRA2, TWIST2, SNX33, PAMR1, PARVA, COL6A3, VEGFC, MYLK, ARHGEF17, TNS1, BGN, ATP8B1, NFATC4, LPAR1, ANTXR1, FBLN2, MYO1C, CKAP4, EPS8, RRBP1, STC2, TGFB1I1, SERPINH1, SPARC, FKBP9

Gene list: Familial aortic dissection
